Compound: hydrochlorothiazide
Species: Homo sapiens
Database: DSigDB
Evidence: approved drug, PubChem bioassay activity

Targets (3):
- CA2 (carbonic anhydrase 2): Ki 0.29 uM
- SLC12A3 (solute carrier family 12 member 3)
- CA1 (carbonic anhydrase 1): Ki 0.328 uM
